hairpin
Homo sapiens, Harmonizome dataset GeneRIF Biological Term Annotations

Set type: biological term
Association: gene-biological term associations from literature-supported statements describing functions of genes
Measurement: association by literature curation

Genes (108):
OTX2, KCNA3, CD99, BMI1, YY1, APOA1, PMAIP1, HBB, STAT3, CABYR, TERT, ITGA2, PRKRA, MED19, IBTK, BACH2, HDAC1, WARS2, G6PC1, E4F1, MSH2, TIMP1, CTSF, KIF1C, EIF2AK2,
PIK3CB, BACE1, ATL1, ZFYVE27, FMR1, RAG1, TERF1, BCL2, ERVW-1, EIF3I, ATF4, TINF2, CLDN3, DCLRE1C, VEGFA, APP, SNCA, IAPP, HNRNPA1, PRMT5, SLC39A4, MIR378A, PIK3CA, SRI, DGCR8,
PRKCQ, PARP10, DNMT3A, CDK5, DROSHA, EZH2, RAG2, DICER1, PRKDC, ATXN1, H4C14, GRM3, MIR28, MIR373, HEXIM1, TOP2A, CD59, DTYMK, MSH3, ATM, NRP1, MMP10, MMP1, AKT1, TRAP1,
POLH, TARBP2, PBRM1, PLAUR, FOXM1, HSPA9, TP53, PIM3, WRN, NFE2L2, SP1, MYC, PHOX2B, RNU1-4, HTT, ATXN7L3, MET, HOXC10, ECI1, SLC1A3, PLAU, PARP1, TGFB1, KLF2, MUC1,
ABCC1, CDK1, OGG1, TNFRSF10B, LARS1, FLT1, MKI67, DMD
